Organism: Gallus gallus
Source: Gene Ontology annotations
Aspect: biological process
Evidence codes: IEA electronic annotation

Genes annotated directly (1):
- PAPD4 (poly(A) RNA polymerase D4, non-canonical): involved in, IEA

GO term: negative regulation of miRNA catabolic process
Any process that stops, prevents or reduces the frequency, rate or extent of miRNA catabolic process.
Identifier: GO:2000626
Synonyms: negative regulation of microRNA catabolic process
Parent terms: is a negative regulation of RNA catabolic process; is a regulation of miRNA catabolic process; is a negative regulation of miRNA metabolic process
Regulates: negatively regulates miRNA catabolic process
